Gene list: regulation of fatty acid biosynthetic process
Species: Homo sapiens
Database: Harmonizome dataset GO Biological Process Annotations 2025
Description: Any process that modulates the frequency, rate or extent of the chemical reactions and pathways resulting in the formation of fatty acids, any of the aliphatic monocarboxylic acids that can be liberated by hydrolysis from naturally occurring fats and oils. (Gene Ontology, GO_0042304)
Link: http://amigo.geneontology.org/amigo/term/GO:0042304
Set type: biological process
Association: gene-biological process associations from curated gene annotations
Measurement: association by literature curation

Genes (27):
ACADL, ACADVL, APOA4, APOA5, APOC1, APOC2, APOC3, BRCA1, CEACAM1, DCAF5, EIF6, ELOVL5, ERLIN1, ERLIN2, KAT2B, KLHL25, LPGAT1, MID1IP1, MLXIPL, NR1H2, NR1H3, PDK4, SIRT2, SLC45A3, TRIB3,
UBR4, WDTC1
